Loss of proteins required for interphase microtubule organization from the centrosome
Homo sapiens, Harmonizome dataset Reactome Pathways

Set type: pathway
Association: protein-pathway associations from curated pathways
Measurement: association by literature curation

Genes (62):
- CEP152 (centrosomal protein 152)
- PRKACA (protein kinase cAMP-activated catalytic subunit alpha)
- CEP78 (centrosomal protein 78)
- CEP135 (centrosomal protein 135)
- YWHAE (tyrosine 3-monooxygenase/tryptophan 5-monooxygenase activation protein epsilon)
- CEP192 (centrosomal protein 192)
- NEDD1 (NEDD1 gamma-tubulin ring complex targeting factor)
- NDE1 (nudE neurodevelopment protein 1)
- CEP70 (centrosomal protein 70)
- DCTN1 (dynactin subunit 1)
- PRKAR2B (protein kinase cAMP-dependent type II regulatory subunit beta)
- HAUS2 (HAUS augmin like complex subunit 2)
- TUBB (tubulin beta class I)
- PCM1 (pericentriolar material 1)
- ODF2 (outer dense fiber of sperm tails 2)
- SFI1 (SFI1 centrin binding protein)
- CEP131 (centrosomal protein 131)
- AKAP9 (A-kinase anchoring protein 9)
- TUBB4B (tubulin beta 4B class IVb)
- OFD1 (OFD1 centriole and centriolar satellite protein)
- TUBG1 (tubulin gamma 1)
- CETN2 (centrin 2)
- PCNT (pericentrin)
- CEP164 (centrosomal protein 164)
- TUBB4A (tubulin beta 4A class IVa)
- DCTN2 (dynactin subunit 2)
- CEP57 (centrosomal protein 57)
- DCTN3 (dynactin subunit 3)
- ACTR1A (actin related protein 1A)
- NEK2 (NIMA related kinase 2)
- CEP290 (centrosomal protein 290)
- CCP110 (centriolar coiled-coil protein 110)
- DYNLL1 (dynein light chain LC8-type 1)
- SDCCAG8 (SHH signaling and ciliogenesis regulator SDCCAG8)
- CEP72 (centrosomal protein 72)
- NINL (ninein like)
- MAPRE1 (microtubule associated protein RP/EB family member 1)
- HSP90AA1 (heat shock protein 90 alpha family class A member 1)
- CDK1 (cyclin dependent kinase 1)
- CEP63 (centrosomal protein 63)
- DYNC1H1 (dynein cytoplasmic 1 heavy chain 1)
- CEP250 (centrosomal protein 250)
- CEP43 (centrosomal protein 43)
- PLK1 (polo like kinase 1)
- TUBA4A (tubulin alpha 4a)
- CEP76 (centrosomal protein 76)
- SSNA1 (SS nuclear autoantigen 1)
- YWHAG (tyrosine 3-monooxygenase/tryptophan 5-monooxygenase activation protein gamma)
- CSNK1D (casein kinase 1 delta)
- DYNC1I2 (dynein cytoplasmic 1 intermediate chain 2)
- CPAP (centrosome assembly and centriole elongation protein)
- CEP41 (centrosomal protein 41)
- PLK4 (polo like kinase 4)
- CSNK1E (casein kinase 1 epsilon)
- CDK5RAP2 (CDK5 regulatory subunit associated protein 2)
- TUBA1A (tubulin alpha 1a)
- ALMS1 (ALMS1 centrosome and basal body associated protein)
- CLASP1 (cytoplasmic linker associated protein 1)
- CNTRL (centriolin)
- CKAP5 (cytoskeleton associated protein 5)
- PAFAH1B1 (platelet activating factor acetylhydrolase 1b regulatory subunit 1)
- PPP2R1A (protein phosphatase 2 scaffold subunit Aalpha)
